GO term: regulation of extrinsic apoptotic signaling pathway
Species: Gallus gallus
Database: Gene Ontology annotations
Description: Any process that modulates the frequency, rate or extent of extrinsic apoptotic signaling pathway.
Identifier: GO:2001236
Synonyms: regulation of extrinsic apoptotic signalling pathway
Parent terms: is a regulation of apoptotic signaling pathway
Regulates: regulates extrinsic apoptotic signaling pathway
Child terms with annotated genes: regulation of extrinsic apoptotic signaling pathway via death domain receptors (18); negative regulation of extrinsic apoptotic signaling pathway (32); positive regulation of extrinsic apoptotic signaling pathway (20); regulation of extrinsic apoptotic signaling pathway in absence of ligand (7)
Aspect: biological process
Evidence codes: IEA electronic annotation

Genes annotated directly (2):
- TRAF1 (TNF receptor associated factor 1): involved in, IEA
- DEPTOR (DEP domain containing MTOR-interacting protein): involved in, IEA

Further genes annotated to more specific terms (53):
UNC5B, FGG, AGTR2, CD40LG, SCG2, MCL1, SIAH2, TLR4, BMP4, RFFL, HTRA2, TNFAIP3, SRC, FGB, GDNF, AGT, SFRP1, BIRC6, BRCA1, ITGA6, TERT, TRAF2, TMBIM1, FASLG, PARK7,
FEM1B, CFLAR, HTT, PAK2, FAIM2, SFRP2, ATVR1, BCL2L14, HMOX1, TNFSF10, RNF34, WWOX, INHBA, LOC378902, IGF1, LGALS3, BID, FADD, LOC107049501, CYLD, GPX1, BCL10, TNFSF11, CAV1, A0A8V0YHD2,
SH3RF1, ITGAV, THBS1
